Organism: Mus musculus
Source: Enrichr library MGI Mammalian Phenotype 2017
Set type: genes associated with a phenotype

Genes (76):
- Abcg1 (ATP binding cassette subfamily G member 1)
- Acacb (acetyl-Coenzyme A carboxylase beta)
- Acad8 (acyl-Coenzyme A dehydrogenase family, member 8)
- Actb (actin, beta)
- Adamts7 (ADAM metallopeptidase with thrombospondin type 1 motif 7)
- Adcy3 (adenylate cyclase 3)
- Adipoq (adiponectin, C1Q and collagen domain containing)
- Agpat2 (1-acylglycerol-3-phosphate O-acyltransferase 2)
- Akap9 (A kinase anchor protein 9)
- Akt1 (Akt serine/threonine kinase 1)
- Arhgef11 (Rho guanine nucleotide exchange factor 11)
- Arrdc3 (arrestin domain containing 3)
- Dok1 (docking protein 1)
- Cav1 (caveolin 1, caveolae protein)
- Cbl (Cbl proto-oncogene)
- Ccny (cyclin Y)
- Ces1g (carboxylesterase 1G)
- Cideb (cell death-inducing DNA fragmentation factor, alpha subunit-like effector B)
- Cidec (cell death-inducing DFFA-like effector c)
- Cnot3 (CCR4-NOT transcription complex, subunit 3)
- Crebbp (CREB binding protein)
- Dgat1 (diacylglycerol O-acyltransferase 1)
- Eif4ebp1 (eukaryotic translation initiation factor 4E binding protein 1)
- Epm2a (epilepsy, progressive myoclonic epilepsy, type 2 gene alpha)
- Fabp3 (fatty acid binding protein 3, muscle and heart)
- Fmo5 (flavin containing monooxygenase 5)
- Foxo6 (forkhead box O6)
- Fto (FTO alpha-ketoglutarate dependent dioxygenase)
- G0s2 (G0/G1 switch gene 2)
- Gnas (GNAS complex locus)
- Gpat3 (glycerol-3-phosphate acyltransferase 3)
- Gpr50 (G-protein-coupled receptor 50)
- Hba-a1 (hemoglobin alpha, adult chain 1)
- Hbb-b1 (hemoglobin, beta adult major chain)
- Helz2 (helicase with zinc finger 2, transcriptional coactivator)
- Hif1an (hypoxia-inducible factor 1, alpha subunit inhibitor)
- Ifitm1 (interferon induced transmembrane protein 1)
- INS
- Kcnj11 (potassium inwardly rectifying channel, subfamily J, member 11)
- Klf3 (Kruppel-like transcription factor 3 (basic))
- Lclat1 (lysocardiolipin acyltransferase 1)
- Lep (leptin)
- Lepr (leptin receptor)
- Maf1 (MAF1 homolog, negative regulator of RNA polymerase III)
- Mgll (monoglyceride lipase)
- Mogat2 (monoacylglycerol O-acyltransferase 2)
- Ncoa3 (nuclear receptor coactivator 3)
- Ncor1 (nuclear receptor co-repressor 1)
- Nr2c2 (nuclear receptor subfamily 2, group C, member 2)
- Nsun2 (NOL1/NOP2/Sun domain family member 2)
- Pask (PAS domain containing serine/threonine kinase)
- Plin1 (perilipin 1)
- Pmch (pro-melanin-concentrating hormone)
- Pnrc2 (proline-rich nuclear receptor coactivator 2)
- Ppargc1a (peroxisome proliferative activated receptor, gamma, coactivator 1 alpha)
- Rad18 (RAD18 E3 ubiquitin protein ligase)
- Rbl1 (RB transcriptional corepressor like 1)
- Samd4 (sterile alpha motif domain containing 4)
- Scd1 (stearoyl-Coenzyme A desaturase 1)
- Serpine1 (serine (or cysteine) peptidase inhibitor, clade E, member 1)
- Sertad2 (SERTA domain containing 2)
- Sik3 (SIK family kinase 3)
- Sirt1 (sirtuin 1)
- Slc13a5 (solute carrier family 13 (sodium-dependent citrate transporter), member 5)
- Slc25a25 (solute carrier family 25 (mitochondrial carrier, phosphate carrier), member 25)
- Slc27a5 (solute carrier family 27 (fatty acid transporter), member 5)
- Slc38a10 (solute carrier family 38, member 10)
- Slurp1 (secreted Ly6/Plaur domain containing 1)
- Snord116 (small nucleolar RNA, C/D box 116 cluster)
- THUMPD3-AS1
- Timp3 (tissue inhibitor of metalloproteinase 3)
- Tlr4 (toll-like receptor 4)
- Tnks (tankyrase, TRF1-interacting ankyrin-related ADP-ribose polymerase)
- Trhr (thyrotropin releasing hormone receptor)
- Wfs1 (wolframin ER transmembrane glycoprotein)
- Whrn (whirlin)

Set: MP:0005289 increased oxygen consumption
